Bacillus sp. PS3: curated Gene Ontology annotations
Source: UniProt-GOA
Evidence codes: EXP inferred from experiment; IPI physical interaction

protein binding (molecular function, GO:0005515)
- atpD (ATP synthase subunit beta): enables, IPI with UniProtKB:P09222 PMID:17721548; enables, IPI with UniProtKB:P09222 PMID:19075235
- atpG (ATP synthase gamma chain): enables, IPI with UniProtKB:P07677 PMID:17721548; enables, IPI with UniProtKB:P07677 PMID:19075235

plasma membrane (cellular component, GO:0005886)
- acp (Sodium/proton-dependent alanine carrier protein): located in, EXP PMID:6469977
